Organism: Homo sapiens
Source: Enrichr library Rummagene signatures
Set type: gene sets mined from supplementary tables of open-access papers
Resource: https://rummagene.com/

Labelled up (1537):
MCM4, GALNT5, RHOV, KCNJ9, RMI2, UPK2, PRR7, GLYATL3, STIL, TAGLN3, HMX1, SOX11, CT45A10, CRH, SLC14A2, ABTB3, RGR, GP2, SCEL, KLHDC7A, CT45A9, GLDC, DLX2, SPX, SST,
UGT3A1, TM7SF2, KIAA1549L, ALPP, GGTLC3, GPR87, SP7, LAMA1, MYO10, SCGB3A1, XDH, GPRIN1, ARHGEF38, SPAG5, PGGHG, IFI27L2, H4C5, CPNE7, ANO9, CRABP1, KRT17, HHIPL2, SLC16A3, TGM5, FAM110A,
SLC25A48, WNT7A, CPT1B, FABP7, HEPACAM2, KLHL35, SLCO1A2, KRTAP11-1, CTLA4, S100A8, CCR8, RNF223, SPRR2A, FOXD4L6, DLX4, TFDP3, SLCO1B3, ATCAY, SYNGR4, GDF15, CBLC, GARIN1B, FEN1, F12, SPTSSB,
STRA6, TTYH3, GALP, HNF4G, GFUS, CXCL1, ORM2, SPAG4, TFF3, SPINK1, BHLHA15, ROPN1, MAGEA9B, HOXB6, MAP2K6, PGLYRP3, H2BC13, ABHD11, KIF18B, H2AC25, KCNK9, SLC26A6, FXYD3, SIX3, IL36G,
KRTAP1-4, STMN2, CALB1, FOXD4L5, PGLYRP4, NSG2, MMP3, IGLL1, PSG6, SPRR2E, CYP4F2, DSG3, H2AX, KRT74, H1-4, E2F2, SPC24, DNASE1L2, APBA2, CLDN14, CYP4X1, CENPK, SPRR1A, POU4F1, OPRK1,
SALL3, MEST, SMR3A, RAP1GAP, CDH18, CDH15, CTSV, HSD17B2, ZYG11A, SPINK13, RAD51AP1, CACNG5, ABHD12B, BLM, TMEM184A, ADM, ABCC12, KIF14, BIRC5, NEURL3, DBH, UPK1B, CRYGC, KAZALD1, ZIC2,
TGM3, OR2B6, HGD, TRIP13, IL36RN, ALPI, SHISA9, HMX3, JSRP1, DEFB4B, FBP2, GAS2L3, ANPEP, CCDC160, CST5, SLC52A1, VSIG8, PLEK2, VSIG1, CDK5R2, DPEP1, CHST5, IFI27L1, NUP210, HMMR,
CKS2, OBP2A, UTS2R, CALCA, TFAP2B, CXCL17, LTF, SOX17, MXD3, BEST3, VAX2, LEFTY1, PRSS2, CHRNG, BDNF, MAGEA10, CDCA2, CDCA3, ARHGAP11A, CTSE, IL13RA2, CHTF18, RLBP1, CELA3A, TRIM64,
FGFR4, GSX1, CYP2D6, KRT83, TREH, CPN1, H3C2, INA, SFTPB, CLEC18A, LY6D, KISS1, IGF2BP1, TGFA, ATP1A4, GFRA4, H2AC4, SPINK6, PRAP1, TFDP1, DTL, ALPG, SLC15A1, OR1F2P, C2CD4A,
SLC6A20, CYP2D7, FCRL2, ENPP3, SLC5A12, BOLA2, LRRC26, CDX2, MESP2, MARVELD3, RAB25, SLC7A5, EDAR, PLEKHS1, GALR3, CHGA, VPREB3, PROK2, LCN15, KRTAP3-3, ORC1, IGFL4, NPSR1, MYBPHL, ACP7,
DLX6, BPIFB1, SRARP, FOXD4L4, H4C4, IGFL2, ACBD7, CENPU, CDCP1, SPP1, IGFBPL1, CAPN13, SEMG2, PAQR4, AQP6, TMPRSS11E, BCL2L14, NYAP2, PSCA, RUMY2, DDN, HTR3A, CCNA1, FASN, P2RX5,
MND1, NLRP7, FGFBP1, HP, FGF4, SLC39A4, CDKN2A, TRIM31, RUMY3, TFR2, PSG9, CT45A2, SULT4A1, CCDC150, DLL3, COL11A1, KRTAP1-5, HGFAC, CCL3, TRPM1, ADM2, LGALS7, LEMD1, RAB26, DNA2,
PSG1, CT45A8, STX19, TTC39A, TLX2, PGAP6, PMCHL1, EEF1A2, OBP2B, HTR6, USH2A, SYNGR3, ISL2, IRX4, HMGB3, CEACAM5, CUX2, RELT, ESRP2, PGD, EPHB3, KRT27, PMCHL2, GSC, PLAAT1,
SBK1, GALE, CALML3, KLK12, KRT39, LRATD1, SPRR2D, H1-5, DDX39A, PRR11, ATP12A, MSX2, SLC35D3, FOXN4, ERAS, TAS1R1, NXPH1, IHH, PBK, LMTK3, NR0B2, PRSS56, IRX5, PRLH, IRF7,
SLC39A5, GNGT1, KIF15, GCNT1, KRTAP1-1, FOXB1, TYMS, SLC29A2, RTKN2, CDHR5, KLHDC7B, SERPINB3, PKP3, PDIA2, SLITRK6, NCMAP, UPK1A, PRSS8, HPR, SLC25A47, HECW1, RASGRF1, KIF4A, OCIAD2, LBX1,
TMEM114, RGL3, BPIFB2, MIOX, RNF183, PTK6, ENTPD3, SIX2, CKMT1B, SERPINA11, TNF, TIMELESS, LRRC52, TSACC, LY6K, MAB21L4, RHCG, PLPP4, FAM163B, ARHGEF16, KRT8, BRCA2, TNFSF11, KRT75, UGT1A6,
PDCL2, OR1F1, HNF1A, NKAIN1, TEKT5, AKR1B10, HJURP, KIF23, ULBP3, PKMYT1, ROPN1B, MT4, H2BC5, FOXE1, GFRA3, CD8B2, OR2I1, CCR3, SDC1, PARPBP, ABCA7, MAGEA12, FREM2, UNC93A, MSMB,
GDF5, SLC2A6, PITX2, EZH2, CXCL3, MCIDAS, DEPDC1B, AQP5, IDO2, PCDH19, IL36B, BECN2, PF4, KRT5, WNT16, SLC3A1, MCM10, CGB5, KRT15, MNX1, RNASEH2A, SFTA2, CRYBB1, SNCB, H4C14,
CAPN8, TACSTD2, NRCAM, GSDMC, OLIG3, IGF2BP3, DIO2, GRHL3, KIF2C, KPNA2, IGSF9, DMBX1, UGT3A2, SEZ6, IL17C, CPLX2, CDC25C, CHRND, PARVG, MSI1, BPIFA1, KRT28, OR1N1, FOXI1, CHEK1,
CRYBA2, MAD2L1, RAPSN, EPS8L3, KNL1, KIFC1, OLIG1, CCNB2, PLEKHN1, GZMH, CYP2B6, LHFPL7, SYT17, SLC9A4, CP, FAM3D, ATP6V0A4, DDC, TBX20, HRH3, DEGS2, MUC21, GGT1, TRIM43B, LY6L,
CLEC18B, EDN3, H2AC12, LLGL2, CSPG5, GABRG3, CXCL6, PAX4, CEACAM1, GLYCTK, CILP2, PIF1, GZMB, TCL1B, GFY, TLX3, PLEKHD1, SACK1D, EN2, SOX21, PITX1, CLDN17, TSGA10IP, SLCO6A1, PKP1,
CLRN3, CGB8, FOXA1, GAST, NKX2-2, M1AP, TICRR, ABRACL, DPP3, H4C8, ETV4, CENPI, SERPINB5, PRPH, GUCA2B, AKR1B15, BNIP5, C4BPA, IL1R2, RANBP17, SAPCD2, FOLH1B, APOBEC3H, AIFM3, CCL18,
ALDH3B2, PTTG3P, AMBP, SALL4, LTB, POU3F2, LHB, IL19, H2AC21, ATOH1, IFI27, SERPINB4, SLC25A10, TLCD1, SYCE3, OVOL2, CATSPERQ, UBE2T, PTH2R, CLDN2, MCM2, LMO1, FOXA2, PLA2G4D, FRG2B,
DEPDC1, COL9A3, LGALS7B, GOLGA7B, CRYBG2, CYP2C18, H1-3, PLPP2, CACNA1E, SACK1C, NCCRP1, TMEM178A, NLRP2, DNAJC5B, HMX2, DGCR6L, LGALS4, GALR2, TMC5, SHD, RASSF6, LAD1, MYOD1, SERPINB13, PTTG2,
ADAM2, KRT81, ADAMTS14, NRTN, E2F1, PAFAH1B3, PRSS22, CEP55, SLC9A2, B4GALNT3, ASF1B, PRB1, GGH, CBX2, SMIM35, CEACAM21, MCRIP2, CCL3L3, MYH7B, CENPN, ADH7, GRHL2, RAET1L, LRRTM1, LRRC31,
H2BC18, LTK, NOL4, CEACAM6, CXCL9, SFTPA2, PRB2, CT45A5, PRR9, TAC1, H2BC11, KIF4B, NEUROD4, CD8B, TK1, FABP2, SLC12A3, B3GNT4, UBE2S, TMEM52, CDC45, DQX1, DEFB126, TJP3, AURKB,
SPINK8, HOXB7, CGB2, TRIM64B, DLX1, RAD51, PABPC1L, GBP5, CGB7, ANKS4B, PRB4, LMNB1, PCSK9, FOXM1, CAMK2N2, TYRP1, PSG7, TRIM15, TRIM51, FAM25A, PSG3, MYBL2, CYP2J2, APOC1, HS3ST5,
MYH7, BUB1, CENPE, CRYGB, CA2, ADAM18, LIPG, ASRGL1, RBBP8NL, ARTN, ATP4A, FBP1, S100A3, RUMY4, NUSAP1, LGSN, FXYD4, AVPR1B, KLK4, CAMP, CACNA1S, SPINT1, NECTIN1, CNFN, WIF1,
CCL3L1, STRIP2, VAV3, MT2A, OGDHL, NME1, TLCD3B, CDT1, SLC38A8, TNNC1, MDK, IL31RA, TM4SF20, IVL, OR7E24, SP8, SEZ6L, FOXF2, HASPIN, PADI3, UBE2C, DDIAS, SPINK7, CNIH2, CHIT1,
NMUR2, DKK4, TKTL1, KRT6A, ARHGEF39, GALNT6, ZNF296, MAGEA6, CKM, ATP2C2, CYBA, SKA3, EFNA3, SPINK5, AUNIP, DEFA5, IQANK1, H4C6, ITGB6, CYSRT1, LCN2, HILPDA, SERPINA1, PAK5, SYT5,
KIRREL2, KRT72, POC1A, MMP12, COL10A1, MIF, APELA, EXO1, CYP4F11, NPW, SRD5A3, PLA2G4F, CASP14, CDC20, PRSS51, ZAR1, TRAF4, LRP2, TLX1, NUDT8, DLGAP5, CGA, PNMA5, COCH, PRODH,
CALN1, XKR7, PTPRN, GCNT2, SCNN1B, H4C11, DLX3, CTNND2, TERT, PRSS3P2, NEK2, TFF1, KRT86, NRSN1, GRIK2, SP5, FIBCD1, ENTPD2, ESCO2, CLIC3, MOGAT2, TRPM2, FGF20, H1-2, KRTAP4-1,
NHSL1, TROAP, TRIM64C, NQO1, PTTG1, RIPPLY3, APOBEC3G, PDX1, PSORS1C2, DLX5, ROBO2, SPRR1B, ARHGAP40, PLA2G2D, OTX2, PROC, SMPDL3B, PASD1, CENPA, AOC1, KIF11, HES6, CCL22, CYP4F12, CT45A7,
KRTAP3-1, NMU, HCN4, GRB14, MMP11, TEDC1, FANCI, ABCA12, ONECUT2, KCNS1, TRAIP, PRC1, POLQ, NEUROG3, MAGEA11, KLK13, GINS4, SMIM32, ISG15, S100A7A, KCNJ15, PPP1R14D, CXCL2, OTX1, AQP2,
SCD, CDC20B, CT45A3, TMEM89, GGT3P, LBX2, GTSF1L, TRIM49, DISP3, ITPRID1, CLDN18, S100A11, DIAPH3, TBX10, IBSP, PIMREG, ECT2, FRG2, PAX5, MLPH, PPP1R14B, GAD1, OTUB2, NETO2, MTLN,
SPC25, FA2H, KCNN1, NTSR1, GRM8, MAGEA9, AQP12A, OASL, KRT78, ARHGDIG, KIF18A, NKD2, GDA, IL22RA2, TGM7, FEZF2, TAC3, GBX2, FGF19, H3C14, SSTR5, KRT40, TRIM77, TMPRSS11D, DUOX2,
RTBDN, CRACR2B, DSC2, MAL, FOXH1, RNFT2, GLP1R, EYA2, CCNB1, CLPSL2, REM2, TNNI3, SIM2, SMC1B, FAM25C, CRB3, FSTL5, PLA2G2F, PRSS3, FANCA, NOTUM, PODXL2, PSG4, TRIB3, APLP1,
SULT2B1, HES2, RAET1G, CLEC18C, NKX2-8, TEDC2, OVOL1, FOXA3, PAX9, CA8, FRG2C, PRRG2, SMIM24, UHRF1, FGF21, S100A2, ABCC3, OTOR, CHRNA1, FANCD2, SMIM22, BARX1, MKI67, MMP9, SLC30A2,
FOXE3, FSD1, TRIM43, TMEM213, ERN2, IGLL5, CSN2, ESM1, GRIN2D, GGTLC2, SCNN1G, BICDL2, HOXC13, PLK4, EREG, TMPRSS4, KIF1A, PRDM13, RAB3B, GJB2, HAVCR1, LMAN1L, NKX2-5, HOXB9, INSM1,
CAMKV, SRMS, CHST6, B4GALNT2, FGF8, RHPN1, WNT11, S100A14, EPYC, TOP2A, RAC3, MTFR2, BSPRY, MST1R, ELF5, IFITM5, MELK, ANKRD22, CYP27B1, SLC29A4, ETNPPL, INSC, MAGEC2, TMSB10, CCDC185,
HOXD13, LRTM2, TONSL, GPR55, H2AC8, TDO2, ANKRD1, CYP2C9, SLCO1B7, GPC2, GPRC5D, TBX15, TP63, CLSPN, COL9A2, IQGAP3, NKAIN3, MAFA, LPAR2, RAB19, CCNE2, HELLS, FBN2, LIPM, RHBDL1,
LBP, RRM2, H4C16, CKMT1A, DBNDD1, NEIL3, GPR6, MEX3A, CDC25A, KANK4, MUC5B, ELOVL3, MAST1, OPLAH, POU3F3, SLC25A35, HAND1, FOXD4L1, LRP4, KRT23, IL1RN, CTNNA2, GJB5, SCGB1A1, CDCA7,
SLC6A14, JPT1, PCLAF, PADI1, ADTRP, DPF1, WNT3A, RAD54L, SCGB2A1, KRT20, ERMN, APOBEC3D, CEL, HMGA2, TRIM10, TCHH, TUBB3, GINS1, MESP1, KRT13, SKA1, ADAMDEC1, PCSK1, TLE6, FSTL4,
CIT, DGCR6, BTBD17, IDH2, DACT2, SMR3B, TACC3, STK31, RAET1E, KRT71, DUSP9, CHAT, AURKA, RPS6KA1, MAGEA4, PGP, CT45A6, PYY3, TEX101, PKD2L1, CTSL, GRP, IGSF23, H4C2, PLS1,
PPFIA4, EFNA2, CCNA2, NEUROG1, ELAPOR1, CREB3L1, HAS3, IL11, FEZF1, H4C15, NOG, PMCH, UCN2, KRT16, CRLF1, SLC13A2, BUB1B, KRT6B, H2AC7, HOXB5, PRSS50, NECTIN4, EPHA7, LHFPL5, APOBEC1,
MMP13, TRIM49D1, NUF2, ITLN1, OTOS, PRH1, ESPL1, TRIM49C, SHISAL2B, AMTN, OTOA, LIN28B, AGMAT, TMEM132A, H4C3, STC2, KRT79, APOBEC3B, BRIP1, GTSE1, ESPN, SLC18A3, PLA2G3, LHX3, HOXB8,
SEL1L3, ORC6, DPP10, EYA1, NFE2, CES3, FOLH1, SIGLEC15, DGKK, LGALS9, S100A7P3, CCNO, LCN9, ASCL2, UBE2U, OLFM4, KRT36, NOXA1, CRCT1, RDM1, SLURP1, NKPD1, ASPM, ALPL, CDCA5,
ANLN, TESC, SIM1, EFNA4, SOX14, BAIAP2L2, FGF3, PFKFB1, ITIH2, TMEM145, GJB6, CLDN3, ST6GALNAC1, SGK2, ATP6V0D2, SLCO1B1, VWA5B2, RDH10, H4C1, NKX1-2, XRCC2, CTCFL, TFAP2A, ST8SIA2, LIPK,
CD24, MEP1A, EDN2, KIF20A, DPPA2, TRIM51G, CACNA1I, SBSN, GPR83, B3GNT3, MAGEA1, EGLN3, CCNF, MMP1, FBXL6, KCNJ10, SIX1, PSRC1, HORMAD1, PACSIN1, TRIM49B, TNFSF18, GPX2, UCHL1, ONECUT3,
DPEP3, PLK1, KISS1R, ZG16B, PCP2, CITED4, TEX19, APOBEC3F, ACY3, TIGD3, H1-6, GCGR, CT45A1, H4C9, MUC13, DNAJC22, VAX1, CA6, COMTD1, CA9, DRAXIN, BIRC7, SLIT1, H4C13, S100G,
EME1, PROM1, CRYBA4, PYCR1, GINS2, RIMKLA, ITLN2, GNG13, EPHA8, TFF2, DKK1, HROB, TTK, PYY, KCNN4, MT1X, CGB3, SPRR4, MSX1, TBC1D7, GPR158, LHX5, ATP6V1G3, HAPLN3, HOXC11,
DSG4, HAPLN1, SYT13, ZIC1, OR2A4, CHIA, ZIC5, VGF, ATP6V1C2, CYP2C19, SDF2L1, E2F8, PLEKHG6, MTFP1, GOLT1A, KRT14, B4GALT1, ULBP1, CDKN3, CCL24, ESRP1, RCC2, KIFC2, CXCL14, C1QL4,
EPCAM, RXFP4, ASCL5, KRT2, CRYM, CARTPT, MAGEA2B, NXPH4, TEX55, OR2A7, SFTPA1, DUOXA2, KLRG2, CDHR1, TRIM17, FOXD4, NKX6-3, ERCC6L, GRHL1, PSG8, TMEM210, MS4A15, H3C13, DEFB1, NCAPG,
TCHHL1, STXBP2, TBX18, KRT18, CDCA8, ADGRV1, ADGRF1, FOXG1, SPRR2G, SCGB2A2, AP1M2, LARGE2, FOXD4L3, SNORC, TRPM4, ULBP2, SCTR, TFCP2L1, CDC6, AFF2, RPTN, PZP, TMPRSS2, RUMY1, MMP8,
DTNB, GJB4, RNASE10, MAGEA2, SLC14A1, PRR36, DNAH14, TRIM49D2, CALML5, WFDC12, TPH1, BMP5, CCDC167, CXCL5, PRB3, NKAIN4, OIP5, SPRR2F, MAGEA3, SEMG1, PAQR6, HOXB13, SERINC2, S100A9, SLC10A4,
FGF18, HMGCS2, DMRTA2, SPDEF, SFN, FZD10, CENPM, CCKBR, TMPRSS13, CLDN6, TNFRSF18, HBQ1, LHX2, DMRT1, PIGR, AQP12B, GGT2P, GRIN1, SLC5A1, CHRNA3, AMBN, PRH2, ALPK3, ABCG1, ZNF648,
IYD, SLC5A8, STXBP6, SPINK4, COL26A1, S100A7, GAL, RACGAP1, VPREB1, PLA2G10, KIF26B, GGTLC1, E2F7, MYCN, SOHLH1, GABRA3, FOXP3, SMIM31, CEACAM7, NHLH2, SPRR2B, ZWINT, CLCA4, SHCBP1, USH1C,
AMH, CRYBB2, RSPO2, CDK1, TOX3, NCAPH, CPA5, PF4V1, PFKFB4, MCEMP1, DNMT3B, WDR62, ODAM, ECE2, KRTAP1-3, DEFB4A, CERS1, EIF4EBP1, FAM25G, TTC6, ANXA10, SYT8, DPYSL5, ROS1, WFDC2,
TPX2, NWD2, MYADML2, MOGAT1, MT3, ERFE, PRSS1, GPR35, TRPM8, ZNF750, GPT2, CLCA2, DYNAP, CYP26A1, SDS, COL17A1, RECQL4, MIA, CENPF, DMBT1, PRR15, IDO1, BSX, MAPK13, IFNG,
GPR160, HCN2, CXCL13, MROH2A, MUC2, ENTPD8, H4C12, DSG1, FBXO16, ZIC4, DHRS2, MAB21L3, GPA33, SPRR3, POMC, FABP9, KRT33A, NKX2-1, COL2A1, SLC52A2, ISX, TMEM72, ORM1, NKX6-1, IGFL3,
CGB1, LGALS9B, RCOR2, PAQR9, MAGEA8, CASKIN1, VIL1, ATP13A5, H3C15, PGK2, KRT6C, ANKRD34B, CCL20, CKAP2L, KLK14, SH2D6, OTOG, BOLA2B, SGO1, MZB1, KLC3, MUC5AC, CELA3B, OR5AU1, CREB3L4,
ENC1, GPR15LG, CCNE1, TBATA, NEUROG2, PHLDA2, H2AC20, SHISA8, SLPI, SCX, LGALS9C, ONECUT1

Set: PMC8818217-12863 2022 1028 MOESM1 ESM.xls-1-Up Regulation Of mRNA
Study: PMC8818217
